Childhood-Onset Schizophrenia
Homo sapiens, Enrichr library Rare Diseases GeneRIF ARCHS4 Predictions

Set type: genes associated with a disease
Resource: https://www.ncbi.nlm.nih.gov/gene/about-generif

Genes (200):
PRRT2 PRKAR1B ARHGAP21 NSG2 AK5 SYN1 NCDN APBB1 SPTBN4 THRA AGAP2 CABP1 GAS7 DLG2 KCNQ2 DLGAP1 RBFOX3 SNCB HPCA TOM1L2 TMEM59L GABBR2 MAPK8IP1 TMEM130 FRRS1L
LONRF2 CALM1 PACSIN1 SLC8A2 CADM3 PRKCE NFASC SNAP91 SHC3 RBFOX1 PNMA2 NAPB KIF1A IDS MTURN RPH3A VAMP2 APBA1 B3GAT1 RASGRF1 MAP1A DCLK1 CPLX1 SEPTIN3 CPNE6
SEPTIN4 TSPAN7 SCN2A KIF3C EPB41L1 NDFIP1 CHN1 PAQR6 KCNC1 PHLDB1 PKD1 SCAMP5 TMEM151B CREG2 PDZD4 JPH3 FAIM2 ARNT2 LYNX1 CADM2 CA11 STX1B SYT1 RP5-1187M17.10 PHYHIP
CTIF DOCK3 SCN2B CPLX2 ATP9A VSNL1 SV2B SRCIN1 ATP1A2 CHRM1 CLSTN3 GALNT17 ATP2B2 KCNJ4 SYNPR PREPL DIRAS1 SLC22A17 DIRAS2 GRIN2A SLC12A5 BSN CHD5 RAB3A C14orf132
FAM168A NRXN1 ARHGEF9 PITPNM3 ADAM11 ARHGEF4 CASKIN1 UNC13A FBXL16 ADCY1 RUNDC3A SYT11 SLC6A17 SLC17A7 SV2A MCF2L HPCAL4 NYAP1 TPPP KIF5A TMOD2 FAM163B SPTAN1 ATP2B3 SLC6A1
DTNA GABRD TUBB4A PSD BRSK1 SYP ADGRB2 GNAO1 ATP1A3 NDRG2 CLIP3 RIMS3 SLC1A2 MAP2 KCNA2 PALM KIF1B ABAT DNAJC6 APLP1 CAMK2A ZNF365 PPP2R2C DLG4 PNMA8B
STXBP1 STMN3 NPTXR SCD5 NDRG4 MAPRE3 DNAJB2 KCNJ9 PHF24 KNDC1 SULT4A1 GABRA4 NRXN2 ATP1B2 NCAM1 FAM131B SNPH ATP6V0A1 KCNT1 GPRC5B ACSL6 SCN3B KALRN SYN2 UNC5A
NCS1 CTNND2 LSAMP LGI3 MAPK8IP2 MAPT ANK2 ASPNAT CAMK2B CAMK2N1 GDI1 PCDHGC5 KIAA0513 RAB6B LMTK3 DNM3 RAPGEF4 SEPTIN5 OLFM1 SYNGR1 GABBR1 NMNAT2 NGEF DNM1 CEND1
